# PMC2263127-pone.0001816.s001.xls-cyclinD1 Down Lamb-Symbol

Organism: Homo sapiens
Source: Enrichr library Rummagene signatures
Set type: gene sets mined from supplementary tables of open-access papers
Resource: https://rummagene.com/

Labelled down (118):
ACAP1 ALK ALOX12 AOC2 AQP1 AQP2 ARFIP1 ARMCX6 BCAT2 BNIP1 BRD2 BTN2A1 BTN2A2 BTN2A3P CCL22 CCR6 CD36 CD3E CD80 CDH15 CEACAM3 CEACAM4 CELA2A CELA2B CFHR1
CFHR2 CHRM5 COL1A1 COL2A1 COXFA4 CRIP2 CSF1R CSH1 CSH2 CSHL1 CSK CSN3 CSTF3 CX3CR1 CXCR2 EFNB1 EFNB3 F3 GAMT GGT5 GH1 GH2 GNB3 GRIK1 GRM4
GUCA2A HMGCL HNRNPA2B1 HTR7 IGFBP4 IL2RG IRF5 ITGAD ITPK1 IVL KRT16 LEP LGALS9 LGALS9B LGALS9C LLGL1 MADD MAPK3 MDM4 MLH1 MTMR11 NBR1 NCAPD3 NPAT NR0B2
NTRK2 ORC3 PAK1 PALM PCDH1 PCOLCE PCP4 POLA2 PRIM2 PTGIS PTPRN PTPRU RAB11B RFX5 RNF10 RNF113A RPA2 RPA3 RPL39 SALL2 SCN1B SIRPB1 SIRPG SKP2 SLC14A2
SLC5A5 SRD5A1 TEF TNC TNXA TNXB TP53I11 TPT1 TPT1P8 TSC22D3 UPK2 UQCRH UQCRHL USP11 VIPR2 VPS72 WARS1 XPC

Study: PMC2263127
